Organism: Candida albicans SC5314
Source: Gene Ontology annotations
Aspect: biological process
Evidence codes: IBA biological aspect of ancestor; IEA electronic annotation

Genes annotated directly (2):
- CAALFM_C604120CA (uncharacterized protein): involved in, IBA
- DAM1 (Dam1p): involved in, IBA

Genes annotated directly: acts upstream of or within, IEA (4):
- HHT21 (Hht21p)
- IPL1 (aurora kinase)
- HHT2 (histone)
- BUB1 (protein kinase)

GO term: mitotic sister chromatid biorientation
The mitotic cell cycle process in which sister chromatids establish stable, end-on attachments to the plus ends of microtubules emanating from opposite spindle poles, oriented such that separation can proceed. This is the final step in metaphase plate congression.
Identifier: GO:1990758
Parent terms: is a sister chromatid biorientation; is a attachment of mitotic spindle microtubules to kinetochore
